Organism: Drosophila melanogaster
Source: FlyBase gene groups

Mitochondrial complex iii - supernumerary subunits (MCIII-S) (10):
UQCR-Q, UQCR-C1, UQCR-11L, UQCR-6.4, UQCR-14L, UQCR-14, UQCR-6.4L, UQCR-C2, UQCR-11, ox

Mitochondrial complex iii - core subunits (MCIII-C) (4):
Cyt-c1, Cyt-c1L, mt:Cyt-b, RFeSP

Gene group: Mitochondrial complex iii subunits (MCIII)
Identifier: FBgg0000484
Parent terms: subgroup of Oxidoreduction-driven transmembrane transporters (OXRED-TMT); subgroup of Oxidative phosphorylation functional groups (OXPHOS)
Child terms with annotated genes: Mitochondrial complex iii - supernumerary subunits (MCIII-S) (10); Mitochondrial complex iii - core subunits (MCIII-C) (4)
